1-acylglycerol-3-phosphate O-acyltransferase activity
Pseudomonas aeruginosa PAO1, Gene Ontology annotations

Catalysis of the reaction: acyl-CoA + 1-acyl-sn-glycerol-3-phosphate = CoA + 1,2-diacyl-sn-glycerol-3-phosphate.

Identifier: GO:0003841
Synonyms: 1-acyl-sn-glycerol-3-phosphate acyltransferase activity; lysophosphatidate acyltransferase activity
Parent terms: is a acylglycerol O-acyltransferase activity; is a lysophosphatidic acid acyltransferase activity
Aspect: molecular function
Evidence codes: IBA biological aspect of ancestor; IEA electronic annotation; ISS sequence or structural similarity

Genes annotated directly (1):
- lptA (lysophosphatidic acid acyltransferase): enables, IEA; ISS; IBA

Genes annotated directly: enables, IBA (4):
- PA0358 (hypothetical protein)
- PA2537 (acyltransferase)
- PA3267 (hypothetical protein)
- PA4351 (acyltransferase)
